# positive regulation of smoothened signaling pathway

Organism: Sus scrofa
Source: Gene Ontology annotations
Aspect: biological process
Evidence codes: IBA biological aspect of ancestor; IEA electronic annotation; ISS sequence or structural similarity

Any process that activates or increases the frequency, rate or extent of smoothened signaling.

Genes annotated directly (2):
- DRC4 (dynein regulatory complex subunit 4): involved in, IBA
- RAB34 (RAB34, member RAS oncogene family): involved in, ISS

Genes annotated directly: involved in, IEA (27):
- ARRB1 (arrestin beta 1)
- ARRB2 (arrestin beta 2)
- CCDC66 (coiled-coil domain containing 66)
- CDK1 (cyclin dependent kinase 1)
- CDON (cell adhesion associated, oncogene regulated)
- CYP27A1 (cytochrome P450 family 27 subfamily A member 1)
- DCDC2 (doublecortin domain containing 2)
- DLG5 (discs large MAGUK scaffold protein 5)
- DYRK2 (dual specificity tyrosine phosphorylation regulated kinase 2)
- EVC (EvC ciliary complex subunit 1)
- GAS1 (growth arrest specific 1)
- GRK2 (G protein-coupled receptor kinase 2)
- HHAT (hedgehog acyltransferase)
- SETD7 (SET domain containing 7, histone lysine methyltransferase)
- SFRP1 (secreted frizzled related protein 1)
- SHH (sonic hedgehog signaling molecule)
- SMO (smoothened, frizzled class receptor)
- SMURF2 (SMAD specific E3 ubiquitin protein ligase 2)
- STK36 (serine/threonine kinase 36)
- TEDC1 (tubulin epsilon and delta complex 1)
- TEDC2 (tubulin epsilon and delta complex 2)
- TMEM216 (transmembrane protein 216)
- TUBD1 (tubulin delta 1)
- TXNDC15 (thioredoxin domain containing 15)
- UCHL5 (ubiquitin C-terminal hydrolase L5)
- ULK3 (unc-51 like kinase 3)
- ULK4 (unc-51 like kinase 4)

Identifier: GO:0045880
Synonyms: positive regulation of hedgehog signaling pathway; positive regulation of hh signaling pathway; positive regulation of smoothened signalling pathway; up regulation of smoothened signaling pathway; up-regulation of smoothened signaling pathway; upregulation of smoothened signaling pathway
Parent terms: is a regulation of smoothened signaling pathway; is a positive regulation of signal transduction
Regulates: positively regulates smoothened signaling pathway
